microRNA set: lysine catabolic process (GO:0006554)
Species: Mus musculus
Database: miEAA, GO Annotations indirect mature

microRNAs (2):
- mmu-miR-382-5p
- mmu-miR-1953
